Organism: Homo sapiens
Source: miEAA, miRTarBase mature

microRNAs (51):
- hsa-miR-106a-3p
- hsa-miR-10a-5p
- hsa-miR-10b-5p
- hsa-miR-124-3p
- hsa-miR-130a-3p
- hsa-miR-130b-3p
- hsa-miR-192-5p
- hsa-miR-215-5p
- hsa-miR-301a-3p
- hsa-miR-301b-3p
- hsa-miR-3135b
- hsa-miR-3194-3p
- hsa-miR-320a-3p
- hsa-miR-339-5p
- hsa-miR-3613-3p
- hsa-miR-3650
- hsa-miR-3652
- hsa-miR-3666
- hsa-miR-3667-5p
- hsa-miR-3689d
- hsa-miR-371a-5p
- hsa-miR-371b-5p
- hsa-miR-372-5p
- hsa-miR-373-5p
- hsa-miR-4295
- hsa-miR-4421
- hsa-miR-4430
- hsa-miR-4486
- hsa-miR-451b
- hsa-miR-454-3p
- hsa-miR-4649-5p
- hsa-miR-4695-3p
- hsa-miR-4696
- hsa-miR-4725-5p
- hsa-miR-504-3p
- hsa-miR-508-5p
- hsa-miR-5691
- hsa-miR-5699-3p
- hsa-miR-616-5p
- hsa-miR-6501-3p
- hsa-miR-6512-3p
- hsa-miR-661
- hsa-miR-6720-5p
- hsa-miR-6729-5p
- hsa-miR-6787-3p
- hsa-miR-6805-3p
- hsa-miR-6849-3p
- hsa-miR-766-3p
- hsa-miR-7703
- hsa-miR-92b-3p
- hsa-miR-939-3p

microRNA set: ORC1
